GO term: erythropoietin receptor activity
Species: Homo sapiens
Database: Gene Ontology annotations
Description: Combining with erythropoietin and transmitting the signal from one side of the membrane to the other to initiate a change in cell activity.
Identifier: GO:0004900
Parent terms: is a cytokine receptor activity
Aspect: molecular function
Evidence codes: IBA biological aspect of ancestor; IDA direct assay; IEA electronic annotation; NAS non-traceable author statement; TAS traceable author statement

Genes annotated directly (1):
- EPOR (erythropoietin receptor): enables, IDA PMID:2163696; TAS PMID:8506290; IDA PMID:9774108; IBA; 1 more

Complexes and other annotated entities (1):
- Erythropoietin receptor-ligand complex: enables, NAS PMID:9774108
